Organism: Homo sapiens
Source: Harmonizome dataset HPO Gene-Disease Associations
Set type: phenotype
Association: gene-phenotype associations by mapping disease genes to disease phenotypes
Measurement: association by data aggregation

Genes (351):
ABCA4, ABCC8, ACAD9, ACADM, ACADSB, ACADVL, AGL, AGPAT2, AIP, AIRE, AKT2, ALAS2, ALDOB, ALMS1, APOE, AR, ARL2BP, ARL6, ARMC5, ATM, ATP7A, ATP7B, AUH, BAZ1B, BBS1,
BBS10, BBS12, BBS2, BBS4, BBS5, BBS7, BBS9, BCKDHA, BCKDHB, BCS1L, BEST1, BLK, BLM, BSCL2, CA4, CA5A, CAMKMT, CAV1, CAVIN1, CDHR1, CDKN1C, CEL, CEP290, CERKL, CFAP418,
CISD2, CLCN5, CLIP2, CLRN1, CNBP, CNGA1, CNGB1, COA5, COX10, COX14, COX20, COX6B1, CP, CPT1A, CPT2, CRB1, CRH, CRX, CTC1, CTNS, CYP21A2, DBH, DBT, DCAF17, DGUOK,
DHDDS, DIS3L2, DKC1, DLD, DOLK, EDA, EDA2R, EHHADH, EIF2AK3, ELN, ETFA, ETFB, ETFDH, EYS, FAH, FAM161A, FAN1, FASTKD2, FBN1, FBP1, FGFR1, FOS, FOXC2, FOXP3, FOXRED1,
FSCN2, FUZ, FXN, G6PC1, GALT, GATA6, GCDH, GCK, GH1, GHR, GJA1, GJB3, GJB4, GK, GLI3, GLIS3, GLUD1, GPC3, GPC4, GTF2I, GTF2IRD1, GUCA1B, GYS2, H19, HADH,
HADHA, HADHB, HAMP, HBB, HESX1, HFE, HJV, HLA-DQB1, HLA-DRB1, HMGA1, HMGA2, HMGCL, HMGCS2, HNF1A, HNF1B, HNF4A, HRAS, HSD11B1, HSD17B10, IDH3B, IER3IP1, IFT172, IFT27, IMPDH1, IMPG2,
INS, INSR, KCNJ11, KCNQ1OT1, KCTD1, KDM6A, KIZ, KLF11, KLHL7, LEMD3, LHX1, LHX4, LIG4, LIMK1, LIPE, LMNA, LMNB2, LRAT, LRPPRC, LZTFL1, MAK, MC2R, MCCC1, MCCC2, MEN1,
MERTK, MKKS, MKS1, MLYCD, MPC1, MPI, MPV17, MRAP, MT-CO1, MT-CO2, MT-CO3, MT-ND1, MT-ND4, MT-ND5, MT-ND6, MT-TE, MT-TF, MT-TH, MT-TK, MT-TL1, MT-TQ, MT-TS1, MT-TS2, MT-TW, MTO1,
NDN, NDP, NDUFA1, NDUFA11, NDUFAF1, NDUFAF2, NDUFAF3, NDUFAF4, NDUFAF5, NDUFB3, NDUFB9, NDUFS1, NDUFS2, NDUFS3, NDUFS4, NDUFS6, NDUFV1, NDUFV2, NEK2, NEUROD1, NFIX, NHP2, NKX2-5, NNT, NOP10,
NOTCH3, NR2E3, NR3C1, NRL, NSD1, NUBPL, OFD1, OTC, OTX2, PAX4, PC, PCARE, PCCA, PCCB, PCK1, PCK2, PCNT, PCSK1, PDE11A, PDE4D, PDE6A, PDE6B, PDE6G, PDE8B, PDX1,
PET100, PGM1, PHKA2, PIK3R1, PLCD1, PLIN1, PNPLA2, PNPO, POC1A, POLD1, POLG2, POMC, PPARG, PPM1B, PPP1R3A, PRCD, PREPL, PRKACA, PRKAG2, PRKAR1A, PROKR2, PROM1, PROP1, PRPF3, PRPF31,
PRPF4, PRPF6, PRPF8, PRPH2, PRSS1, PSTPIP1, PTEN, PTF1A, PYGL, RBP3, RDH12, RFC2, RFX6, RGR, RHO, RLBP1, ROM1, RP1, RP2, RP9, RPE65, RPGR, RTEL1, SAG, SARS2,
SBDS, SEMA4A, SERAC1, SHH, SLC16A1, SLC16A12, SLC16A2, SLC19A2, SLC22A5, SLC25A20, SLC29A3, SLC2A2, SLC34A1, SLC37A4, SLC3A1, SLC5A1, SLC5A2, SLC7A14, SNRNP200, SNRPN, SOX2, SOX3, SPATA7, SPINK1, SUCLG1,
TACO1, TBL2, TERC, TERT, TINF2, TOPORS, TRIM32, TRMT10A, TTC8, TTPA, TUB, TULP1, TWNK, UBR1, UQCRB, UQCRC2, USB1, USH2A, VANGL1, WDPCP, WFS1, WRAP53, WRN, ZFP57, ZMPSTE24,
ZNF513

Gene set: abnormal glucose homeostasis
Abnormality of glucose homeostasis. (Human Phenotype Ontology, HP_0011014)
Link: http://compbio.charite.de/hpoweb/showterm?id=HP:0011014
